# oculopharyngodistal myopathy 2

Organism: Xenopus laevis
Source: Alliance of Genome Resources disease annotations
Evidence codes: IEA electronic annotation

An oculopharyngodistal myopathy that is characterized by onset of distal muscle weakness, mainly of the lower limbs, and/or ophthalmoplegia in the second or third decades of life, and that has material basis in heterozygous trinucleotide repeat expansion (GGC(n)) in the 5-prime untranslated region (UTR) of the GIPC1 gene on chromosome 19p13.

Associated genes (1):
- gipc1.L (GIPC PDZ domain containing family member 1 L homeolog): implicated via orthology, IEA based on GIPC1 (Hsa)

Identifier: DOID:0081298
Synonyms: GIPC1-RELATED CONDITION; OPDM2
Parent terms: is a autosomal dominant disease; is a oculopharyngodistal myopathy
